lung neuroendocrine cell, lung
Homo sapiens, Human Reference Atlas ASCT+B tables

Located in: segmental bronchial epithelium; subsegmental bronchial epithelium
Organ: lung

Gene markers (8):
- ASCL1 (achaete-scute family bHLH transcription factor 1)
- CALCA (calcitonin related polypeptide alpha)
- CDH1 (cadherin 1)
- CHGA (chromogranin A)
- ELF3 (E74 like ETS transcription factor 3)
- EPCAM (epithelial cell adhesion molecule)
- FXYD3 (FXYD domain containing ion transport regulator 3)
- GRP (gastrin releasing peptide)

Protein markers (4):
- CALCA (calcitonin related polypeptide alpha)
- CDH18 (cadherin 18)
- GRP (gastrin releasing peptide)
- NRXN1 (neurexin 1)
